# peptidylglycine monooxygenase activity

Organism: Gallus gallus
Source: Gene Ontology annotations
Aspect: molecular function
Evidence codes: IBA biological aspect of ancestor; IEA electronic annotation

Catalysis of the reaction: peptidyl-glycine + ascorbate + O2 = peptidyl(2-hydroxyglycine) + dehydroascorbate + H2O.

Genes annotated directly (1):
- PAM (peptidylglycine alpha-amidating monooxygenase): enables, IEA; IBA

Identifier: GO:0004504
Synonyms: peptidylglycine 2-hydroxylase activity
Parent terms: is a oxidoreductase activity, acting on paired donors, with incorporation or reduction of molecular oxygen, reduced ascorbate as one donor, and incorporation of one atom of oxygen
